Organism: Mus musculus
Source: MSigDB 2026.2.Mm, Mammalian Phenotype Ontology

Members (11):
Setd5 4933434E20Rik Trp53bp2 Morc2a Chtop Smg9 Gli3 Rpgrip1l Brd2 Psph Sh3pxd2a

Gene set: MP_ABNORMAL_PINEAL_GLAND_MORPHOLOGY
any structural anomaly of the unpaired epithalamic structure that is shaped like a tiny pine cone and located above the posterior commissure near the level of the habenular complex and the sylvian aqueduct; it is both a circumventricular organ and an endocrine organ that secretes melatonin, a serotonin-derived hormone involved in the regulation of circadian rhythms; the pineal parenchyma, consisting of pinealocytes, interstitial (glial-like) cells, phagocytes and capillaries, is arranged into large folliculi separated by septae of connective tissue and blood vessels
Exact source: MP:0000632
